NUP155
Homo sapiens, Harmonizome dataset Pathway Commons Protein-Protein Interactions

nucleoporin 155kDa. Nucleoporins are proteins that play an important role in the assembly and functioning of the nuclear pore complex (NPC) which regulates the movement of macromolecules across the nuclear envelope (NE). The protein encoded by this gene plays a role in the fusion of NE vesicles and formation of the double membrane NE. The protein may also be involved in cardiac physiology and may be associated with the pathogenesis of atrial fibrillation. Alternative splicing results in multiple transcript variants of this gene. A pseudogene associated with this gene is located on chromosome 6. [provided by RefSeq, May 2013] (NCBI Entrez Gene Database, 9631)

Link: http://www.ncbi.nlm.nih.gov/gene/9631
Set type: interacting protein
Association: protein-protein associations from low-throughput or high-throughput protein-protein interaction data
Measurement: association by data aggregation

Genes (1464):
DOCK2, PAICS, ELF2, CDC40, C1orf35, H2BC11, KIF2C, GAR1, RPL11, PDCD6, SNRPA1, H3-4, PYCR1, SRSF7, HDAC1, MAP2K7, NUP188, RTRAF, DHX15, PTBP3, RPL18, PRMT5, FLNC, NSUN2, NR2F6,
EIF2S2, CTNNA1, HOXC9, EIF3D, EIF4G2, GAPDH, PPIL1, DNAJA1, SEPTIN7, LRRC47, PSMD13, GSTK1, SEC24B, SMARCC2, ACTR1A, AHNAK, FLOT2, GTF2B, G3BP2, RPS2, EIF3L, MYH9, ANXA7, TGM2, PES1,
EXOC1, CCT5, NEDD8, WIZ, SIRT7, BRD2, TAGLN2, RPL6, ZW10, DAB2, MTA3, AP2A2, MPP2, PIN1, ATAD3A, SRP9, AP2M1, KRT8, SF1, GIPC1, DHX30, MLH1, GNAS, IARS1, PDIA6,
MAGEE2, RPS19, CLIC1, CDC37, CCT4, SEPTIN9, KIF21A, HNRNPDL, CAND1, MLKL, UBE2M, HSPA12A, UBE2Q1, DDX42, AKAP8, FEN1, MAGOH, RAD50, SART1, PSMD1, RANBP1, NRG1, MARCKS, SCAP, STIP1,
ATP5MK, FTSJ1, RAE1, ANKHD1, DNAJC7, MAP4, TBC1D15, VCL, TUBB1, DNAJC13, RPS16, EEF1D, CTSD, CIRBP, IDH3A, ILF2, FLYWCH1, GEMIN6, UCK2, UBE2N, HSD17B10, NEK9, ETV6, TRIM21, HNRNPAB,
ATP5F1C, INTS3, UBL5, CORO1C, OTUD7B, TTLL12, NAA15, MBNL1, COPB2, ENO1, TUBB6, PCBP1, ALDH18A1, GTSE1, RPL36, FBXO6, CLIC2, DDX19B, CCT6A, SEC16A, SARS1, NEFM, G6PD, GNB1L, VAT1,
RPRD1A, GANAB, PSMA1, NUP93, CLIC5, ATRX, ERCC6L, SFI1, VPS51, PARVA, TPM3, CFL1, PSMC2, KLF16, PRMT1, VCP, BAZ1A, BOLA2, PDHB, MCM3, DOCK5, GRB2, TMOD3, DLD, SEC31B,
DHX38, BRD8, PRPS2, PPFIA1, KANSL1, SIN3A, COPB1, GNAI3, VPS26A, BROX, POLR3D, QARS, CNBP, TRIP11, KRT31, SNX3, HNRNPM, NUDT21, PHLPP1, HOXA9, SF3A3, RPS11, RPS25, SRSF3, CTPS1,
TCERG1, PSMC1, GSPT1, GBF1, DHX8, RAB8B, HSPA9, YWHAB, ARFIP1, HSP90AB1, MCM5, MVP, NFIC, CLP1, HEATR1, BET1, PTBP2, MORF4L1, AP1B1, NOP56, NUP35, EPS8L2, EDC4, PHAX, PUM1,
PLS3, LENG1, NEK6, RBM8A, RPL24, UTP18, ERAL1, DAZAP1, MSN, SNUPN, EIF4A2, OLA1, CPNE3, DDX23, PRKDC, RPS27, KRT5, DDX17, RNH1, CCAR1, DIMT1, PLEC, NDUFA5, SAR1B, EIF3F,
SRPX, PDCD7, MAP2K4, MAPRE1, NHP2, SDF2, DDX1, RPS19BP1, SNW1, UMPS, MBD3, PFKP, DBN1, AARS1, MCC, RPS6KB2, RACK1, RPL17, HLTF, ACAT1, FDFT1, PRPF19, SYMPK, TRUB1, SRSF4,
ERCC1, PRC1, PAFAH1B2, PSME3, KIF27, SMARCA2, CCT7, COL1A1, CAPZB, PFKL, EIF2D, PARP1, RPL4, UCHL5, ACP1, MYL6, ARL2, HSPA6, RAB5C, NECAP2, HSPA8, PSMA5, LSM2, GATAD2A, ATXN2L,
AHCTF1, PRDX6, KBTBD7, PSMD9, GART, RPL31, DYNC1H1, EIF2B4, SRP14, PKN2, EFTUD2, MRPS34, SNAP23, SEC61B, PI4KB, TARS1, YWHAG, HSPE1, HAUS7, KPNB1, ANAPC10, H2BC12L, ANP32B, SNRPA, RBFA,
PLK1, NMD3, GEMIN7, NACA, PCNT, KANK2, PSMB5, CDK4, LSM3, PSMD3, ITGB1, DTYMK, MEMO1, HELLS, MRPS23, RPS3A, IER3IP1, KHDRBS1, SUMO1, TJP2, ABCF1, INTS6, IPO7, DHX9, TAOK1,
CLNS1A, BAG5, FSCN1, ARPC3, HNRNPF, MRE11, ANKRD17, COASY, DCXR, SLC3A2, PHB2, ARGLU1, ACTB, LSM14A, SEH1L, ATM, NUP88, KPNA2, WDR36, TPX2, RIOK1, ZC3HC1, NF1, MALT1, PSMG1,
GCK, DECR1, PI4KA, FYTTD1, VDAC1, CAPRIN1, PKP3, FARSB, DNAJA2, GNL3L, RXRB, ACSM3, CSNK2A1, TAF9, LDHA, BLVRB, NQO1, EXOC3, PTBP1, UBR4, RPS15A, ESYT1, NDUFA9, SUPT5H, MED8,
TBL1XR1, EIF4A3, RNF130, HMMR, NSUN5, TUBG1, MSX1, PRP4K, FIS1, UBA5, PSTPIP2, FLOT1, UBN1, DOCK8, EIF3K, PRPF4, UNC45A, YES1, ACTR2, RBM7, SSRP1, TTK, CNOT10, ITGAV, IDI1,
POLR3E, RPS4X, ITGA4, HDAC4, OXSR1, VPS33B, KRT6A, HNRNPA3, YTHDF2, PSMB3, RCC2, ALDOA, RPL19, ARF4, DOCK1, POM121, EIF4H, PRPF31, NUP43, TKT, UBE2S, TRIP13, RPL13A, NCBP2, RPS10,
TRIP12, DYNC1LI2, EXOSC10, PPP2R1A, EEF1A1, TRIO, NDC80, RACGAP1, SNU13, ACAD9, SMARCC1, PRPF8, TMED10, ZMAT5, TNRC6C, NDUFV2, EPPK1, IK, VHL, HIRA, STMN1, LRPPRC, SRP19, THOC1, PAK4,
NUP85, GTF3C3, RPL35A, GSTP1, CD2AP, SMC1A, ECT2, LAS1L, INTS1, GTPBP1, POLE, BZW2, UBL4A, DPF2, PICALM, RBBP5, GEMIN5, COPG2, PSMC3, CDC23, SUPT16H, FANCI, MKI67, HSP90B1, UPF1,
HNRNPU, UBE2NL, CUL3, CLTB, RAP1B, TRIM33, IGF2R, DMWD, CDK2, TUBA4A, DARS1, PRPF40A, PDCD10, KRT18, LSM12, POLR1C, SSB, HNRNPR, GMPS, HIKESHI, ITSN2, DIAPH1, ARHGEF1, ARPC4, TRAP1,
PTPN23, RPS9, SLC2A1, ADNP, CDKN2AIP, HMGB2, RFX1, SEC24C, NPEPPS, ATP5ME, HDLBP, S100A7, TAF5L, STOM, ARF6, CWC15, POLR2E, ACTBL2, PAFAH1B3, PRRC2C, AFG2B, NARS1, WDR41, CCNB1, INTS12,
CCT8, USP24, RPL3, CPSF7, VPS28, CCT2, YWHAE, MSANTD4, PTPN11, NR2F2, H1-5, PDHA1, CAP1, ARF5, GATAD2B, XPO5, EPB41L3, PSMD12, CAPG, LYPLA1, SENP3, CAMSAP3, LDLRAP1, RPS14, USP12,
SARS2, ERC1, ABCF3, SF3B5, SNAPC4, MZT2B, IQGAP1, HSPB1, HBG1, CTSB, FLNA, SRM, MCM6, RAN, EWSR1, SF3A2, CDC27, ADAMTSL4, POLR2C, RPS28, RBM26, MRPL13, RPS3, EIF5, RBBP4,
VPS36, COPS5, SNRNP70, VPS33A, DSP, RPS6, USP15, PLRG1, SNRNP200, TOMM34, NUP37, BCL7C, FUBP1, EIF3E, ECPAS, ITGA5, BAG6, SMC4, CNOT12, DES, SUGT1, TOX4, PSMA7, MAD1L1, TWF1,
INTS13, EPRS1, ARHGEF2, CNN2, GLUD1, NUP107, TIMM44, PRKCB, ORC2, KRT16, RPLP2, APRT, SNX12, EIF3A, NUP62, ROCK2, NSF, LARP1, TMEM160, CTTN, HBE1, EPN1, PDCD6IP, OBSL1, CSNK2B,
ZNF768, GOLGB1, H2BC13, APBB1IP, AKR7A2, RPS5, ACIN1, ARCN1, GCN1, FBL, SEC23B, CSK, MRTO4, RPL18A, RNPC3, SUB1, EPS15L1, HDAC2, CLINT1, APOE, RPL21, VAPA, DDX21, YY1, ACOT9,
PARP4, CDC42, TUBA3E, H1-4, RBM4, SNRPD1, AGO2, POLD1, NUF2, PPIH, EPS15, PNP, SUMO3, SRSF5, RBM12, RPL5, PABPN1, NUCLEOLIN, PPT1, USO1, MRPL19, TCP1, PKM, YBX1, KBTBD6,
PCM1, DDB1, EHD1, DYNC1LI1, TMPO, INTS8, HSPH1, ILK, KTI12, NDUFS3, DCTN1, RSU1, IPO9, HBG2, CHAF1A, NUP98, CDK9, CBL, RPN1, ANLN, ERLIN2, VIM, CHMP2A, CSNK1A1, CELF2,
PTGES3, AFDN, BMP2K, EIF3B, TFAM, SF3B2, SF3A1, BLM, SHROOM3, MTHFD1, PSMB2, TUBB, HNRNPC, PWP1, SNRPE, DIDO1, LDHB, XPO6, MORF4L2, XRCC5, DCTN2, TERF2IP, UBD, KMT2D, FASN,
CYCS, RAP2B, EIF4G1, PDCD5, SRSF9, SRSF11, NUP160, HLA-B, CUL2, KRT2, KIDINS220, EEF2, PFKM, COPG1, RUVBL1, EIF4B, HNRNPL, HIP1, PSMB6, CHD7, CCT3, UBC, NFKB2, MTA2, PPA1,
NCAPG, DDX41, WDR33, MED30, SND1, NUP42, SLC25A13, GEMIN2, DNAJC9, SDCBP, SCAF8, RFC3, NOP58, SACK1D, ANXA1, SMC2, MED12L, MSH2, RPSA, VRK1, GPS2, PAXIP1, THAP1, PSMA2, CDK1,
DDX19A, DYNLL2, ARAP1, NIPBL, SMCHD1, BTAF1, NUP205, PRPF3, STX4, SET, RPL29, PSMC4, KPNA1, USP39, RABAC1, HADHA, SMARCAD1, RPS24, LMO7, POLRMT, BRSK2, MTREX, STAT5B, AP2S1, SDHA,
RPS26, FAU, TIAL1, ATP5PO, GNA14, PHF5A, RPS18, ASH2L, RPL27A, RFC4, SNX5, MARS1, SREK1, NUDC, RPS23, MYH10, FCHO2, TIA1, CAPN1, ETF1, PPP1CC, CPNE1, MYO15B, TXN, HNRNPD,
GFAP, ACTN4, TARDBP, IPO8, NAA38, CAPNS1, VTA1, KIF11, TOP2A, ACOT13, CTNND1, SSBP1, RAC3, CACYBP, SLX4, ARFGEF2, WAPL, CCNT1, LARS1, RPS20, MRPS6, API5, S100A8, SNRPB, SF3B3,
NR2C2, ATR, GTF2I, TRRAP, PABPC1, AP2A1, RPL26, ELP1, TOPBP1, CDK3, HIP1R, LMNA, HSPD1, RIF1, LLGL1, DMAP1, NAT10, PCBP2, DIAPH3, SCRIB, HBA2, SLX1B, SYK, PHGDH, VCAM1,
LRWD1, NDUFS1, SHOC2, RPL10A, RCBTB1, TTC9C, TUFM, KARS1, PDLIM7, CAD, SIPA1, LCP1, RAB7A, PRKAG1, CHD4, RAB1A, YBX3, VASP, ALB, DEPDC7, BCLAF1, TRAF6, NUP50, H2AC1, COMT,
MPP1, RNF32-DT, RPL35, TOP1, HNRNPH3, PPIA, RTCB, PGAM5, U2AF1, TUBB3, PSMA4, HBS1L, DDX20, NBN, ESYT2, PPP1CA, MYO6, YIPF1, MACROH2A1, RPS15, BID, PUF60, COPS3, HK2, ESS2,
WDR5, TK1, PIK3R2, PFDN2, MAP7D2, TUBA1A, SDHB, ITPK1, SUPV3L1, MYL4, STXBP3, CKAP5, GP1BB, SART3, ACTC1, CUL1, DNMT1, NUP153, MYL12B, CBX3, UPF2, CHD3, ANAPC1, ARID1A, RUVBL2,
CLTA, MACF1, GCKR, RAD18, FUS, FHOD1, ILF3, AIMP2, HNRNPH1, DDX39B, MAP2K3, GALE, UPF3B, PSMC6, AP3M1, GTF3C5, INPPL1, TRIM28, SMARCD1, ZNF326, RPL23A, SAR1A, MSH6, CLASP1, EIF2S1,
PPID, PUM2, PGK1, RPL13, TSG101, HNRNPH2, GTF3C4, TPR, DDX18, CPSF6, TLN2, PSMC5, DRG1, NHERF2, MATR3, ASNS, SPEN, NSMAF, RPS6KA4, CORO1B, KPNA5, TUBA1C, TNRC6B, RPL12, CSE1L,
HMGB1, FIP1L1, HSPA1B, RPS8, YWHAZ, HMGA1, PAK1, RBM14, SEC22B, DDX46, ACTL6A, GTF3C1, RAC2, MED12, DDX5, PPP1CB, GTF3C2, SF3B1, ADRB2, EEF1B2, EIF2S3, RBM10, SETX, YTHDC2, LGALS1,
CPSF3, TAF12, SRRM1, SRI, RAVER1, NCAPH, AGFG1, LENG9, RAB23, SUCLG2, BRD4, RPLP0, EHMT1, IPO5, RBM45, RPL7, PCNA, THOC2, RPA2, RBFOX2, RFC2, SF3B4, PFN1, DDX47, ARL1,
CARD10, EME1, AURKB, IGF2BP2, EMG1, IST1, PCMT1, KDM1A, EXOC7, USP46, ACACA, MED16, RFC5, ATP5F1B, PNN, MIF, MYL12A, MARK2, NDUFA2, TSNAX, G3BP1, EXOC4, HBB, BUB1, FANCD2,
STAU1, AHCY, GNB3, STAT3, SFPQ, RSL1D1, UBAP2L, MCM2, ZFYVE9, SEPTIN2, GULP1, WDR18, SMARCA5, ZYX, CHERP, RBM3, THRAP3, C1QBP, ZNF638, TP53, NOLC1, NTPCR, KRT19, TIPRL, SLBP,
SMARCB1, PRDX1, RPL30, SNRPB2, TJP1, CLTC, COX5B, EIF3G, RFX5, RANBP2, POLR2A, RPS13, SNRNP40, RNPS1, CHD1L, HOXC8, PDAP1, IPO4, CTSH, MUS81, H4C6, SNX2, ATP6V1B2, XPO1, WRNIP1,
ACO2, NDUFS2, FERMT1, BABAM1, NCBP1, RCC1, COA5, SMARCE1, ASF1A, TRMT1L, YEATS4, MRPL45, KPNA4, KPNA3, RNF17, LRRC59, RPL15, MELK, MAPK1, SNRPD2, GSTO1, RBM39, GOLGA7, AURKA, SEC23A,
TNPO2, SHC1, PARVB, HOXB9, TUBGCP3, PA2G4, RCOR1, PRDX2, VPS35, TRMT2A, CSTF3, STAG2, MACROD1, RANGAP1, RPL7A, STK24, HP1BP3, RPS7, NEK7, PSMB1, TNPO1, SEC31A, SKA3, YWHAQ, DHX16,
XRCC6, CNOT3, EMD, EBNA1BP2, ORC3, SRSF1, AKR1C1, ABL1, QKI, MDH2, ANXA11, BAG2, RARS1, SPTAN1, RPL38, NCOR1, ANXA2, SLC25A1, FN1, PDLIM5, RAD21, ABCE1, MCM7, SSUH2, ST13,
MAP7, MTM1, EPB41, TFE3, DDX39A, NAPG, OAT, DNM1L, SNRPG, PCF11, GEMIN4, CDK12, RPL32, GSDME, NELFCD, U2AF2, SERPINE1, LASP1, USP10, NXF1, RING1, LRRC40, ZBTB7C, RAB10, IGF2BP3,
RPL10, P4HA2, CPSF4, DDX6, GTPBP4, GALK1, YLPM1, SRP54, TF, SRP72, VDAC2, CCNB2, CPSF2, TANC2, MRPS28, GDI2, RPL8, CNOT1, COPA, PPP2R1B, CHCHD3, IMPDH2, AK2, METTL13, PIK3R4,
PRCC, TUBGCP2, KIF4A, DDOST, STON2, SMC3, ESD, BACH1, NUP214, USP48, TFRC, MYO18A, H1-3, TEFM, KIFBP, AQR, CHMP4B, FAF1, ACTR3, F7, STAG1, BUB3, NPM1, COPE, EXOSC6,
HNRNPK, SNRNP35, HIC2, VARS1, LONP1, HEY1, ALYREF, HNRNPA2B1, H1-10, TNFAIP2, LMNB1, PPM1D, PBRM1, SLIRP, RPL14, MDN1, TERF2, RAB11B, BCAS2, NUP210, SCYL2, SYNCRIP, DNM2, RNF2, MAGED2,
EEF1E1, KNL1, SMAP2, NCOR2, GLRX3, CDC20, BYSL, PMVK, POGZ, TUBGCP4, HIF1AN, SUMO2, ANAPC2, CPSF1, CDC16, IMMT, HNRNPA0, BRD7, EXOC5, RAC1, AFG2A, IGF2BP1, ARL8B, BZW1, PSMA3,
YKT6, ALDH1B1, LRRC1, SNRPD3, RPA1, CCDC59, RBM17, RER1, ATP5F1A, CDC5L, FERMT3, ENAH, NELFB, PELO, PELP1, EXOC2, PPP2CA, EHD4, CHEK1, ANAPC7, RPL28, SRSF6, SLC25A5, RAB35, HBZ,
PSMA6, XRN2, DDX3X, ELAVL1, NSUN4, UBE2L3, EIF4E, SMARCA4, RBM15, LIMS1, ACLY, KRT10, CHD8, NAPA, VAMP8, RPS21, RBMX, IGHG1, SPTBN1, FUBP3, DNAJB1, HNRNPA1, FLNB, TUBB4B, EIF3I,
SRRM2, EIF4A1, TFCP2, MYBBP1A, YWHAH, NCAPD2, TLN1, NUP133, HUWE1, PABPC4, SQSTM1, APOBEC3C, MAZ, GLE1, KHSRP, PHB1, CAPZA1, EEFSEC, HTATSF1, CEP55, PURA, NONO, WDR48, HSPA5, PRDX3,
RBBP7, SRSF2, MAP2K2, LUC7L2, ERLIN1, TAF15, EIF3C, EIF5B, YARS1, STAB1, PSMD2, KRT1, PSMG2, CDC73, HSPG2, NIBAN2, PRPF6, BRIX1, SNAP29, MED4, EIF3H, U2SURP, COPS6, RALY, TACC2,
LRBA, FKBP4, RPL22, HSP90AA1, CRKL, PSMD11, BUB1B, AP2B1, H2AZ2, AP3B1, SMN2, NACC1, SRP68, SNRPF
